Gene list: Sarcoidosis
Species: Homo sapiens
Database: Harmonizome dataset DISEASES Text-mining Gene-Disease Association Evidence Scores 2025
Description: A hypersensitivity reaction type IV disease characterized by the growth of collections of inflammatory cells (granulomas) in multiple organs. (Human Disease Ontology, DOID_11335)
Set type: disease
Association: gene-disease associations from automated text-mining of biomedical literature
Measurement: association by text-mining

Genes (843):
ACE, CD4, TNF, CD8A, IFNG, CRP, BTNL2, NOD2, HLA-DRB1, IL6, IL2, ANXA11, PRTN3, CHIT1, IL1B, IL17A, PTH, IL10, CD68, MOG, ALB, IL4, IL1A, TGFB1, IFNA1,
CXCL8, MUC1, CTLA4, CD1A, CD1E, CD1B, CD1C, IL13, CD1D, CSF2, MPO, IFNA2, IL5, IL18, NPPB, CXCL10, NOD1, CYP27B1, RIPK2, TLR2, IFNA17, CCL2, IFNA10, TNFRSF25, IFNA21,
IFNA8, IFNA14, IFNA16, CXCR3, IFNA7, IFNA4, IFNA5, IFNA6, IFNA13, PTHLH, CCL18, TRIM21, POMC, HLA-DQB1, SFTPD, CD19, FOXP3, CXCL9, CD274, PKP2, PLA2R1, CD163, FCGR3B, GPT, FCGR3A,
TNFSF13B, DSP, IFNB1, TLR4, B2M, IL23R, TTR, ADA, CD80, STAT1, SERPINA1, CD86, MUC5B, PTPRC, NELFCD, CHI3L1, IL2RA, PDCD1, CD28, IL22, CYP24A1, TMEM43, IL15, DSG2, HLA-DQA1,
CCL5, CKMT2, C10orf67, CKMT1B, CKB, ICAM1, NFKB1, CKM, TNFRSF8, REN, CCR6, CD5, RBP3, FN1, LMNA, NCAM1, MME, BTN1A1, CCL3, CCL4, CCDC88B, SSB, HLA-B, CCR5, AGT,
INS, GC, CCRL2, CXCL11, HLA-DPB1, TBX21, ACE2, DSC2, SCGB1A1, IL7, CD27, CXCL13, ITGAX, ATP12A, ATP4A, TLR9, ADAMDEC1, TTN, MEFV, CEACAM5, IL1RN, BTNL9, DPYSL5, IL7R, MMP9,
CD40, TNFRSF1A, NLRP3, LTA, CD207, SLC11A1, ITGAM, F2, IL33, BTNL3, STAT3, CCR2, TPO, MTOR, BTNL8, BTN2A2, TNFRSF10A, MYD88, THSD7A, HLA-A, SPP1, CD40LG, PRL, CHIA, HLA-DQA2,
BTN2A1, C3, SST, F3, CR2, ICOS, CCR7, TLR3, FLNC, BTN3A2, CSF3, ZNF688, SFTPC, IL12RB1, BTN3A3, CD34, ERMAP, SDC1, CXCR5, TG, AVP, BTN3A1, IL9, MRC1, SAA1,
MYH14, ITGAE, AFP, JAK1, IFIH1, BRAF, VIP, IL1R1, CASP1, CCL17, JAK2, MMP7, FGF23, PXDN, AADACL3, CD276, PXDNL, CCL20, IGF1, MMP12, TNNI3, NLRC4, HSPD1, FCGR1A, CD38,
EDN1, MYBPC3, CD69, CYP2R1, TSBP1, SAA2, CCL11, TNFRSF1B, SCN5A, MYH7, PRF1, HP, IL3, JUP, HLA-DRA, GBP5, RAB23, ELN, NOTCH4, TLR7, IL17F, SELL, CAMP, TNNT2, TGFB3,
CXCR4, GPT2, PNMA2, LYZ, FOLH1, ALK, BCL6, MMP1, CASR, STAT6, CXCL1, TLR1, ELANE, FAM117B, AMPH, STAT4, VCAM1, AKT1, HSPA1L, IL12RB2, EGFR, PIK3C2A, RBM20, TIMP1, CD79A,
TYK2, LTF, FGF7, FUT4, MIF, BATF2, GATA3, TOLLIP, SFTPA2, PECAM1, CD2, KIT, KNG1, ENO2, BCL2, IL3RA, IL4R, PDCD1LG2, CCN2, MBP, CD7, FASLG, TAC1, CP, TNFRSF13B,
PDE4A, SNRNP70, CCL22, EGF, PIK3CD, S100A9, PPARG, MVK, SFTPB, PLG, FGF10, SERPINE1, ABCA3, ACTB, PIK3CB, BIN1, FGF18, PIK3CG, FGF17, PIK3CA, FAS, TP53, FGF6, GZMB, SSTR2,
GLA, FGF22, MMEL1, ITGB2, FGF16, TNFSF11, FGF8, KRT7, FGF20, FGF5, ACKR4, FCGR2A, ITGAL, JAK3, PSTPIP1, FAM177B, FGF4, B3GAT1, FGF9, GBP1, LGALS3, CXCR6, FGF3, ACTC1, BMPR2,
LOC102723407, HIF1A, RORC, HSPA4, CXCL12, CD52, CFTR, MMP2, IRF1, MMP8, NKX2-1, CYBB, LGI1, PTPN22, LRP2, AGER, CSF1, CTSS, DSC3, TSLP, TOR1A, FGF2, CCR3, CCL19, CD44,
IL18R1, GAPDH, PSMB8, NR3C2, SMAD3, EPO, LACC1, TLR8, PTGS2, HLA-DRB5, TGFB2, IL10RA, ACKR2, CCL7, C1orf141, SYP, SAG, DEFB4A, SELE, CX3CL1, OSM, KLRB1, TGM2, SLC2A1, IFNGR1,
IL17RA, CD22, IRF4, PGM1, TREM1, KLK3, IL23A, NELL1, ATG16L1, TSC2, CD209, CLEC7A, HLA-C, JUN, PDE5A, IDO1, PAX5, CCL24, TNFRSF10B, MMP3, OAT, TNFAIP3, IRF5, CNTNAP2, SFTPA1,
RNASE3, GAD2, SAA4, HARS1, NFKBIA, HLA-DPA1, CTNNB1, RCVRN, RYR2, ACP5, SAA2-SAA4, SPN, DHFR2, ERBB2, CXCL16, SRRM3, MANBA, TLR6, XIAP, CLEC4C, MUSK, GRP, CIITA, TPMT, ARG1,
MBL2, CD83, CCR10, POSTN, S100A12, RO60, EXOSC10, IL27RA, SCN9A, SCARB2, LRBA, CD63, CCR1, IL2RB, THBD, CSF2RB, TNFSF4, TERT, APOA1, RTEL1, GFAP, TLR5, LOC102723996, VWF, NLRP12,
ESR1, HMGB1, ZNF740, APOE, IL26, DMD, CCL8, SCARB1, FCGR2B, TFRC, IL6R, IL15RA, DCSTAMP, CTSK, CCL21, CX3CR1, HLA-G, TRH, IRF3, CD36, IRAK1, GNG8, AIM2, NLRP1, KRT19,
PARN, TNFRSF13C, SELP, DHFR, XAF1, CXCL2, CARD9, LCK, ADAM17, LEP, C4A, CXCR2, TRAF6, IL1R2, CDH1, IL27, IL31, KRT5, STAT2, NEFL, IL16, CXCL5, PRKAG2, AIRE, CD81,
TSPO, IL33R, MB, HMOX1, GREM1, LAG3, CR1, NR3C1, TNFRSF21, UCHL1, SPI1, GZMA, AGTR1, RAG1, HAVCR2, CCR8, ALPP, ANPEP, TNFRSF4, CTNNA3, CD200R1, DPP4, NRP2, SERPINA3, SRC,
ERAP1, MORC3, MYOM2, CARD14, CFH, MUC5AC, WDR11, TLR10, IFNGR2, ICOSLG, NGF, STAT5B, KRT20, PDGFRA, DEFB4B, PTX3, TSHR, SH2B3, MYC, DPP6, LCN2, SERPINC1, SERPING1, MAG, CST3,
MAF, RPH3A, LTA4H, CTSB, CTNNA1, STAT5A, PDPN, DPP10, CMA1, CYP3A4, PSMB9, SOCS1, ALDH7A1, CD9, LHFPL2, SECISBP2L, ZIC4, TCHH, AOC3, DNAH8, TPM1, HARS2, ZAP70, MX1, CASP3,
SLC34A2, CCL26, LAMP2, ZNF592, CCL13, TREM2, MRPL43, MYL2, CCL1, IL1RAP, NPPA, ERVW-1, APOH, GJA1, ESX1, MYL3, NUP210, CFB, IDO2, MAPK3, SMAD2, IRF7, PDE6B, DUSP1, IGLON5,
SP100, NCF1, CCND1, OS9, LPIN2, STYXL1, GLS2, IRAK4, FIP1L1, CEACAM8, SPPL2C, FCN2, ZNF785, TIMP2, SOX1, SIGLEC1, VTN, RHOA, APP, TMPRSS2, TBX4, IKBKG, PSTPIP2, KRAS, GLS,
DOCK8, ABCG1, FLT1, SLC2A3, ABCA1, PF4, APCS, BTK, IFIT3, BAG3, HGF, PDGFRB, IL36RN, ADA2, RSPRY1, GHRH, PRKACB, TIGIT, CRH, CSF1R, CD74, IFNL1, HMGCR, IL2RG, ACTA1,
TAB2, NFASC, COL1A2, GTSF1L, BGLAP, ACR, GCG, DHODH, CYP27A1, NOS2, ENTPD1, SOCS3, PRDM1, TRIM33, PPIG, ENO1, LDB3, PYCARD, PRKACG, COL1A1, EDNRA, IL32, SERPINB1, PRKACA, KDR,
IRF8, MMP14, OGA, TGFA, IL6ST, HCRT, IL36R, DKC1, ADIPOQ, IL13RA1, GBP4, SEMA3B, FOLR2, ISG15, MYPN, ANXA5, AMBP, PRDX5, GNRH1, IL11, TNFSF15, BCR, TXN, CTSG, CHI3L2,
CD33, GBP6, IFNL2, DNTT, IL10RB, REL, HLA-DMA, PLCG2, ICAM3, TXNDC9, OTULIN, MTHFR, PCDH7, MYH6, NF1, CREB1, ERV3-1, NT5C1A, S100A6, A2M, ITGB1, IL19, CISH, TBK1, CGAS,
DEFB103A, ANXA8, P2RX7, VEGFD, DPP9, ERVFRD-1, RIPK1, CHGA, CHUK, KCNJ2, VIPR1, NCF2, CASP8, SLC5A2, KL, SOX3, ABL1, PGR, SLC34A1, CHID1, INSM1, NELFE, PTEN, RELA, AGTR2,
GPX3, IL18RAP, CXCR1, IFITM3, ING4, STING1, SMAD9, CD200, TNFRSF11B, FABP4, IFI44L, ANKRD22, CALM3, FGF13, CPN1, SH2D1A, ITK, PTGER4, MAVS, PLAT, ALPL, CD99L2, LILRB4, KCNA3, RETNLB,
GNLY, CUBN, BATF, AQP5, IL13RA2, SCN11A, ARG2, BDNF, CDH17, PPBP, PIK3C3, IL21R, NAPSA, KCNN3, PSIP1, DUOX1, SLAMF7, KLRK1, FCRL1, GDF15, TMEM131, CCR4, KRT8, FCN1, XPR1,
SLC25A18, IRGM, CSRP3, KATNBL1, ROS1, HAMP, EXT1, TINF2, CCL15, PTGDR2, THBS1, GHRHR, HBEGF, VTCN1, SPICE1, CD99, TOR1B, IL17RC
